# congenital disorder of glycosylation type II

Organism: Xenopus tropicalis
Source: Alliance of Genome Resources disease annotations
Evidence codes: IEA electronic annotation

A congenital disorder of glycosylation that involves malfunctioning trimming or processing of the protein-bound oligosaccharide chain.

Associated genes (4):
- stx5 (syntaxin 5): implicated via orthology, IEA based on STX5 (Hsa)
- slc35c1 (solute carrier family 35 member C1): implicated via orthology, IEA based on Gfr (Dme)
- tmem165 (transmembrane protein 165): implicated via orthology, IEA based on GDT1 (Sce)
- uggt1 (UDP-glucose glycoprotein glucosyltransferase 1): implicated via orthology, IEA based on UGGT1 (Hsa)

Further genes annotated to more specific terms (25):
atp6ap1.2 atp6ap2 b4galt1 b4galt1.2 camlg cog1 cog2 cog4 cog5 cog6 cog7 cog8 ctns edem3 galnt2 get4 mgat2 mgat2l mogs slc35a1 slc35a2 slc37a4 slc39a8 vma12 vma22

Identifier: DOID:0050571
Synonyms: CDG II; CDGII; congenital disorder of glycosylation type 2
Parent terms: is a congenital disorder of glycosylation
Child terms with annotated genes: congenital disorder of glycosylation type IIr (1); congenital disorder of glycosylation type IIt (1); congenital disorder of glycosylation type IIv (1); congenital disorder of glycosylation type IIw (1); congenital disorder of glycosylation type IIy (1); congenital disorder of glycosylation type IIz (1); congenital disorder of glycosylation type IIa (2); congenital disorder of glycosylation type IIb (1); congenital disorder of glycosylation type IIc (1); congenital disorder of glycosylation type IId (2); congenital disorder of glycosylation type IIe (1); congenital disorder of glycosylation type IIf (1); congenital disorder of glycosylation type IIg (1); congenital disorder of glycosylation type IIh (1); congenital disorder of glycosylation type IIi (1); congenital disorder of glycosylation type IIj (2); congenital disorder of glycosylation type IIk (1); congenital disorder of glycosylation type IIl (1); congenital disorder of glycosylation type IIm (1); congenital disorder of glycosylation type IIn (1); congenital disorder of glycosylation type IIo (1); congenital disorder of glycosylation type IIp (1); congenital disorder of glycosylation type IIq (1); immunodeficiency 47 (1)
